Structure: median lingual swelling mesenchyme
Species: Mus musculus
Database: Alliance of Genome Resources curated wild-type expression
Identifier: EMAPA:17192
Parent terms: is a lingual swelling mesenchyme; part of median lingual swelling
Aspect: anatomical structure

Genes expressed here (4):
- Bmp4 (bone morphogenetic protein 4): (TS18, RNA in situ) PMID:10330496
- Capn6 (calpain 6): (TS19, RNA in situ) PMID:10559499
- Fgf8 (fibroblast growth factor 8): (TS18, RNA in situ) PMID:10330496
- Tnfrsf19 (tumor necrosis factor receptor superfamily, member 19): (TS20, RNA in situ) PMID:12972005
